Organism: Homo sapiens
Source: Enrichr library BioPlex 2017
Set type: proteins that physically interact with the named protein or belong to its complex
Resource: http://bioplex.hms.harvard.edu/

Genes (13):
- RNF135 (ring finger protein 135)
- SINHCAF (SIN3-HDAC complex associated factor)
- ALDH7A1 (aldehyde dehydrogenase 7 family member A1)
- LONRF2 (LON peptidase N-terminal domain and ring finger 2)
- APTX (aprataxin)
- NFKB1 (nuclear factor kappa B subunit 1)
- APLF (aprataxin and PNKP like factor)
- APPBP2 (amyloid beta precursor protein binding protein 2)
- LIG4 (DNA ligase 4)
- IFFO2 (intermediate filament family orphan 2)
- PNKP (polynucleotide kinase 3'-phosphatase)
- FYTTD1 (forty-two-three domain containing 1)
- IFFO1 (intermediate filament family orphan 1)

Gene set: XRCC4
